Set: mRNA catabolic process (GO:0006402)
Species: Saccharomyces cerevisiae
Database: YeastEnrichr library GO Biological Process 2018
Set type: genes annotated to a Gene Ontology biological process

Genes (16):
- CBP1 (Cbp1p)
- CTH1 (putative mRNA-binding protein CTH1)
- DIS3 (exosome catalytic subunit DIS3)
- EAP1 (Eap1p)
- LSM4 (U6 snRNA complex subunit LSM4)
- LSM5 (RNA-binding protein LSM5)
- LSM7 (Sm-like protein LSM7)
- MRT4 (ribosome assembly factor MRT4)
- NAM7 (ATP-dependent RNA helicase NAM7)
- PAP2 (non-canonical poly(A) polymerase PAP2)
- PUF3 (mRNA-binding protein PUF3)
- RAI1 (decapping nuclease)
- SSD1 (mRNA-binding translational repressor SSD1)
- TIS11 (Tis11p)
- VTS1 (Vts1p)
- XRN1 (chromatin-binding exonuclease XRN1)
